Relations of Homo sapiens ZBBX in curated interaction databases, through Pathway Commons

ZBBX interacts with AMY1A (IntAct/BioGRID) [PMID 28514442, 33961781]; AMY1B (IntAct/BioGRID) [PMID 28514442, 33961781]; AMY1C (IntAct/BioGRID) [PMID 28514442, 33961781]; CELSR1 (IntAct/BioGRID) [PMID 28514442]; CELSR2 (IntAct/BioGRID) [PMID 28514442, 33961781]; DHX32 (IntAct/BioGRID) [PMID 28514442, 33961781]; DNM1 (IntAct/BioGRID) [PMID 28514442]; DNM2 (IntAct/BioGRID) [PMID 28514442, 33961781]; DNM3 (IntAct/BioGRID) [PMID 28514442, 33961781]; FAT3 (IntAct/BioGRID) [PMID 28514442, 33961781]; FAT4 (IntAct/BioGRID) [PMID 28514442, 33961781]; FREM2 (IntAct/BioGRID) [PMID 28514442, 33961781]; FZD3 (IntAct/BioGRID) [PMID 28514442, 33961781]; HECTD3 (IntAct/BioGRID) [PMID 28514442, 33961781]; HERC1 (IntAct/BioGRID) [PMID 28514442, 33961781]; IFFO1 (IntAct/BioGRID) [PMID 28514442, 33961781]; IGHA1 (IntAct) [PMID 28514442]; KIAA0232 (IntAct/BioGRID) [PMID 28514442, 33961781]; LRP4 (IntAct/BioGRID) [PMID 28514442, 33961781]; MDFI (BioGRID) [PMID 32296183]; PASK (BioGRID) [PMID 33961781]; POLA2 (IntAct/BioGRID) [PMID 28514442, 33961781]; POLE (IntAct/BioGRID) [PMID 28514442]; PPIA (BioGRID) [PMID 28514442]; SORL1 (IntAct/BioGRID) [PMID 28514442, 33961781].
ZBBX interacts with TBC1D17 (IntAct/BioGRID) [PMID 28514442]; URI1 (IntAct/BioGRID) [PMID 28514442, 33961781]; WDR62 (IntAct/BioGRID) [PMID 28514442, 33961781]; ZG16B (IntAct/BioGRID) [PMID 28514442, 33961781]; ZZEF1 (IntAct/BioGRID) [PMID 28514442, 33961781].